Organism: Rattus norvegicus
Source: Rat Genome Database disease ontology annotations
Evidence codes: ISO sequence orthology

Genes annotated directly (2):
- Arv1 (ARV1 fatty acid homeostasis modulator): ISO from ClinVar PMID:25741868
- Clpb (ClpB family mitochondrial disaggregase): ISO from OMIM; ISO from ClinVar PMID:16199547

Disease: 3-methylglutaconic aciduria type 7b
A 3-methylglutaconic aciduria that has material basis in homozygous or compound heterozygous loss-of-function mutations in the CLPB gene on chromosome 11q13.4.
Identifier: DOID:0081134
Synonyms: 3-methylglutaconic aciduria, type VIIB; 3-methylglutaconic aciduria, type VIIB, autosomal recessive; 3-methylglutaconic aciduria with cataracts, neurologic involvement and neutropenia; MEGCANN; MGCA7B
Parent terms: is a autosomal recessive disease; is a 3-methylglutaconic aciduria type 7
